# ATP generation from poly-ADP-D-ribose

Organism: Canis lupus familiaris
Source: Gene Ontology annotations
Aspect: biological process
Evidence codes: IEA electronic annotation

The process of generating ATP in the nucleus from poly-ADP-D-ribose. Nuclear ATP generation is required for extensive chromatin remodeling events that are energy-consuming.

Genes annotated directly (2):
- NMNAT1 (nicotinamide nucleotide adenylyltransferase 1): involved in, IEA
- PARP1 (poly(ADP-ribose) polymerase 1): involved in, IEA

Identifier: GO:1990966
Parent terms: is a macromolecule metabolic process; is a ATP metabolic process
